microRNA set: protein homotetramerization (GO:0051289)
Species: Homo sapiens
Database: miEAA, GO Annotations indirect mature

microRNAs (926):
hsa-miR-335-3p, hsa-miR-4764-5p, hsa-miR-100-5p, hsa-miR-642b-3p, hsa-miR-18a-3p, hsa-miR-554, hsa-miR-4714-3p, hsa-miR-423-3p, hsa-miR-610, hsa-miR-6738-5p, hsa-miR-4266, hsa-miR-4747-5p, hsa-miR-4763-5p, hsa-miR-5571-5p, hsa-miR-7160-5p, hsa-miR-4495, hsa-miR-5703, hsa-miR-298, hsa-miR-6873-3p, hsa-miR-372-3p, hsa-miR-6079, hsa-miR-34a-5p, hsa-miR-4438, hsa-miR-4731-5p, hsa-let-7a-3p,
hsa-miR-5193, hsa-miR-4476, hsa-miR-92a-3p, hsa-miR-6721-5p, hsa-miR-519d-5p, hsa-miR-1282, hsa-miR-6734-5p, hsa-miR-433-3p, hsa-miR-124-3p, hsa-miR-519d-3p, hsa-miR-622, hsa-miR-3074-5p, hsa-miR-6797-3p, hsa-miR-6732-3p, hsa-miR-4632-5p, hsa-miR-579-3p, hsa-miR-510-3p, hsa-miR-3156-5p, hsa-miR-6825-5p, hsa-miR-520h, hsa-miR-196a-5p, hsa-miR-449a, hsa-miR-548c-3p, hsa-miR-150-3p, hsa-miR-5194,
hsa-miR-548q, hsa-miR-181c-5p, hsa-miR-4712-5p, hsa-miR-5696, hsa-miR-892c-5p, hsa-miR-149-3p, hsa-miR-1273h-5p, hsa-miR-301b-5p, hsa-miR-3622b-5p, hsa-miR-644a, hsa-miR-9500, hsa-miR-7110-3p, hsa-miR-135a-3p, hsa-miR-93-5p, hsa-miR-877-3p, hsa-miR-4470, hsa-miR-6857-3p, hsa-miR-939-5p, hsa-miR-4768-5p, hsa-miR-186-5p, hsa-miR-4287, hsa-miR-4786-5p, hsa-miR-500a-3p, hsa-miR-888-3p, hsa-miR-5001-3p,
hsa-miR-4638-3p, hsa-miR-3679-3p, hsa-miR-454-5p, hsa-miR-23b-3p, hsa-miR-4318, hsa-miR-638, hsa-miR-1250-3p, hsa-miR-1281, hsa-miR-1283, hsa-miR-1207-5p, hsa-miR-580-3p, hsa-miR-6802-3p, hsa-miR-6808-5p, hsa-miR-1262, hsa-miR-331-3p, hsa-miR-98-3p, hsa-miR-377-5p, hsa-miR-4290, hsa-miR-502-3p, hsa-miR-3689a-3p, hsa-miR-4261, hsa-miR-4327, hsa-miR-6760-5p, hsa-miR-224-3p, hsa-miR-6797-5p,
hsa-miR-3921, hsa-miR-1976, hsa-miR-7106-5p, hsa-miR-4295, hsa-miR-6890-3p, hsa-miR-1296-5p, hsa-miR-506-5p, hsa-miR-181a-5p, hsa-miR-892a, hsa-miR-520b-3p, hsa-miR-4639-3p, hsa-miR-6758-3p, hsa-miR-616-5p, hsa-miR-936, hsa-miR-151a-5p, hsa-miR-5191, hsa-miR-1244, hsa-miR-324-5p, hsa-miR-6771-5p, hsa-miR-3123, hsa-miR-103a-3p, hsa-miR-30b-3p, hsa-miR-8070, hsa-miR-8075, hsa-miR-6715b-5p,
hsa-miR-5707, hsa-let-7f-5p, hsa-miR-6728-3p, hsa-miR-3646, hsa-miR-1321, hsa-miR-197-5p, hsa-miR-142-5p, hsa-miR-206, hsa-miR-4740-5p, hsa-miR-6165, hsa-miR-1265, hsa-miR-576-5p, hsa-miR-8485, hsa-miR-3129-5p, hsa-miR-374c-3p, hsa-miR-3907, hsa-let-7b-3p, hsa-miR-301a-5p, hsa-miR-545-3p, hsa-miR-6512-3p, hsa-miR-3924, hsa-miR-6127, hsa-miR-3609, hsa-miR-323b-3p, hsa-miR-485-5p,
hsa-miR-4768-3p, hsa-miR-1470, hsa-miR-5589-5p, hsa-miR-4736, hsa-miR-6746-5p, hsa-miR-1-3p, hsa-miR-367-5p, hsa-miR-4289, hsa-miR-497-5p, hsa-miR-7853-5p, hsa-miR-6812-3p, hsa-miR-711, hsa-miR-6843-3p, hsa-miR-181d-3p, hsa-miR-146a-3p, hsa-miR-6871-5p, hsa-miR-4667-3p, hsa-miR-586, hsa-miR-6752-3p, hsa-miR-4735-5p, hsa-miR-764, hsa-miR-3187-5p, hsa-miR-8058, hsa-miR-4302, hsa-miR-1914-3p,
hsa-miR-3174, hsa-miR-195-3p, hsa-miR-450a-1-3p, hsa-miR-4296, hsa-miR-483-3p, hsa-miR-8081, hsa-miR-6764-5p, hsa-miR-4734, hsa-miR-3913-5p, hsa-miR-522-3p, hsa-miR-6776-5p, hsa-miR-4276, hsa-miR-6848-3p, hsa-miR-6076, hsa-miR-409-5p, hsa-miR-518a-5p, hsa-miR-6783-3p, hsa-miR-6730-5p, hsa-miR-323b-5p, hsa-miR-4293, hsa-miR-4482-3p, hsa-miR-181c-3p, hsa-miR-19b-3p, hsa-miR-4691-3p, hsa-miR-1234-3p,
hsa-miR-373-3p, hsa-miR-5007-5p, hsa-miR-105-5p, hsa-let-7i-5p, hsa-miR-524-5p, hsa-miR-613, hsa-miR-3666, hsa-miR-4646-3p, hsa-miR-6816-3p, hsa-miR-495-3p, hsa-miR-4738-3p, hsa-miR-6875-5p, hsa-miR-6799-5p, hsa-miR-5698, hsa-miR-383-5p, hsa-miR-4257, hsa-miR-498-5p, hsa-miR-548ap-5p, hsa-miR-548k, hsa-miR-548ak, hsa-miR-6849-5p, hsa-miR-371b-5p, hsa-miR-561-5p, hsa-miR-544a, hsa-miR-378h,
hsa-miR-4534, hsa-miR-6515-3p, hsa-miR-4786-3p, hsa-miR-1227-3p, hsa-miR-6735-3p, hsa-miR-187-5p, hsa-miR-4641, hsa-miR-6133, hsa-miR-1224-5p, hsa-miR-3190-5p, hsa-miR-4725-3p, hsa-miR-493-3p, hsa-miR-676-5p, hsa-miR-548g-3p, hsa-miR-3613-3p, hsa-miR-548e-3p, hsa-miR-8054, hsa-miR-1911-3p, hsa-miR-378f, hsa-miR-4756-5p, hsa-miR-412-3p, hsa-miR-6513-5p, hsa-miR-633, hsa-miR-5591-3p, hsa-miR-302c-3p,
hsa-miR-548y, hsa-miR-4780, hsa-miR-3658, hsa-miR-4515, hsa-miR-183-3p, hsa-miR-4662a-5p, hsa-miR-8053, hsa-miR-4684-3p, hsa-miR-615-3p, hsa-miR-212-3p, hsa-miR-1249-5p, hsa-miR-378d, hsa-miR-3190-3p, hsa-miR-5689, hsa-miR-4653-5p, hsa-miR-670-3p, hsa-miR-30c-1-3p, hsa-miR-6747-3p, hsa-miR-490-5p, hsa-miR-1301-3p, hsa-miR-3156-3p, hsa-miR-6859-5p, hsa-miR-30a-3p, hsa-miR-4474-5p, hsa-miR-6731-3p,
hsa-miR-5010-3p, hsa-miR-4516, hsa-miR-568, hsa-miR-4701-3p, hsa-miR-3177-5p, hsa-miR-301b-3p, hsa-miR-324-3p, hsa-miR-190a-3p, hsa-miR-4484, hsa-miR-301a-3p, hsa-miR-6856-5p, hsa-miR-548a-5p, hsa-miR-6879-5p, hsa-miR-548s, hsa-miR-548aj-5p, hsa-miR-759, hsa-miR-4268, hsa-miR-592, hsa-miR-4670-3p, hsa-miR-548aq-5p, hsa-miR-539-5p, hsa-miR-4692, hsa-miR-30c-2-3p, hsa-miR-526b-3p, hsa-miR-6871-3p,
hsa-miR-4802-3p, hsa-miR-486-3p, hsa-miR-4445-3p, hsa-miR-181b-5p, hsa-miR-193b-5p, hsa-miR-6506-5p, hsa-miR-6804-3p, hsa-miR-6720-3p, hsa-miR-6757-3p, hsa-miR-2467-3p, hsa-miR-27a-3p, hsa-miR-4733-5p, hsa-miR-3671, hsa-miR-3122, hsa-miR-372-5p, hsa-miR-3925-3p, hsa-miR-7161-3p, hsa-miR-548o-5p, hsa-miR-6765-5p, hsa-miR-3145-5p, hsa-miR-6777-3p, hsa-miR-30d-3p, hsa-miR-27b-3p, hsa-miR-1225-3p, hsa-miR-645,
hsa-miR-548as-3p, hsa-miR-130b-3p, hsa-miR-6845-3p, hsa-miR-6779-5p, hsa-miR-34b-3p, hsa-miR-1295b-5p, hsa-miR-302b-3p, hsa-miR-4510, hsa-miR-6716-5p, hsa-miR-5694, hsa-miR-6086, hsa-miR-4300, hsa-miR-675-3p, hsa-miR-425-5p, hsa-miR-7850-5p, hsa-miR-6793-3p, hsa-miR-4322, hsa-miR-3124-3p, hsa-miR-548av-5p, hsa-miR-7159-3p, hsa-miR-449b-5p, hsa-miR-769-3p, hsa-miR-526a-5p, hsa-miR-4727-5p, hsa-miR-5009-5p,
hsa-miR-548bb-5p, hsa-miR-519a-5p, hsa-miR-10a-3p, hsa-miR-4500, hsa-miR-551b-5p, hsa-miR-508-3p, hsa-miR-625-5p, hsa-miR-144-5p, hsa-miR-203a-5p, hsa-miR-937-5p, hsa-miR-3916, hsa-miR-6779-3p, hsa-miR-6727-3p, hsa-miR-2861, hsa-miR-520a-3p, hsa-miR-3672, hsa-miR-3133, hsa-miR-4503, hsa-miR-6735-5p, hsa-miR-6858-5p, hsa-miR-766-3p, hsa-miR-1228-3p, hsa-miR-6769a-5p, hsa-miR-4306, hsa-miR-3659,
hsa-miR-6833-5p, hsa-miR-6768-3p, hsa-miR-4799-5p, hsa-miR-4693-5p, hsa-miR-376b-5p, hsa-miR-7847-3p, hsa-miR-6726-5p, hsa-miR-4703-3p, hsa-miR-4477a, hsa-miR-612, hsa-miR-4744, hsa-miR-548ay-5p, hsa-miR-1229-5p, hsa-miR-5189-5p, hsa-miR-192-5p, hsa-miR-6516-5p, hsa-miR-3681-5p, hsa-miR-4695-5p, hsa-miR-1269a, hsa-miR-664a-3p, hsa-miR-8067, hsa-miR-548an, hsa-miR-513a-5p, hsa-miR-383-3p, hsa-miR-4284,
hsa-miR-520d-5p, hsa-miR-653-5p, hsa-miR-3622a-3p, hsa-miR-614, hsa-miR-30c-5p, hsa-miR-6732-5p, hsa-miR-3675-3p, hsa-miR-378b, hsa-miR-6821-3p, hsa-miR-182-5p, hsa-miR-454-3p, hsa-miR-627-5p, hsa-miR-7703, hsa-miR-6499-3p, hsa-miR-4804-3p, hsa-miR-6720-5p, hsa-miR-6820-5p, hsa-miR-7111-5p, hsa-miR-4433a-3p, hsa-miR-4689, hsa-miR-6508-5p, hsa-miR-24-3p, hsa-miR-3622b-3p, hsa-miR-380-3p, hsa-miR-621,
hsa-miR-1343-3p, hsa-miR-4514, hsa-miR-4636, hsa-miR-603, hsa-miR-6757-5p, hsa-miR-4531, hsa-miR-5192, hsa-let-7g-5p, hsa-miR-1251-5p, hsa-miR-497-3p, hsa-miR-4685-3p, hsa-miR-661, hsa-miR-3928-3p, hsa-miR-5693, hsa-miR-197-3p, hsa-miR-8085, hsa-miR-421, hsa-miR-7152-5p, hsa-miR-1915-3p, hsa-miR-6884-5p, hsa-miR-548ar-3p, hsa-miR-4445-5p, hsa-miR-552-3p, hsa-miR-4496, hsa-miR-139-3p,
hsa-miR-520c-3p, hsa-miR-4726-3p, hsa-miR-142-3p, hsa-miR-4765, hsa-miR-548as-5p, hsa-miR-199b-3p, hsa-miR-548au-5p, hsa-miR-519b-5p, hsa-miR-7162-3p, hsa-miR-802, hsa-miR-5000-5p, hsa-miR-1263, hsa-miR-30e-3p, hsa-miR-5682, hsa-miR-6876-5p, hsa-miR-6805-5p, hsa-miR-6791-3p, hsa-miR-1287-5p, hsa-miR-1302, hsa-miR-182-3p, hsa-miR-4325, hsa-miR-361-3p, hsa-miR-3605-5p, hsa-miR-1468-3p, hsa-miR-4723-5p,
hsa-miR-6780b-3p, hsa-miR-1261, hsa-miR-125b-5p, hsa-miR-302c-5p, hsa-miR-7843-5p, hsa-miR-4771, hsa-miR-6754-3p, hsa-miR-6829-5p, hsa-miR-668-5p, hsa-miR-423-5p, hsa-miR-200b-5p, hsa-miR-503-3p, hsa-miR-548ad-5p, hsa-miR-30a-5p, hsa-miR-4269, hsa-miR-4789-3p, hsa-miR-4252, hsa-miR-4485-5p, hsa-miR-548c-5p, hsa-miR-642a-5p, hsa-miR-320a-3p, hsa-miR-6077, hsa-miR-1252-5p, hsa-miR-1233-5p, hsa-miR-4698,
hsa-miR-1260b, hsa-miR-4537, hsa-miR-4524a-3p, hsa-miR-6749-3p, hsa-miR-6868-3p, hsa-miR-3135b, hsa-miR-6790-3p, hsa-miR-548t-5p, hsa-miR-6810-3p, hsa-miR-378e, hsa-miR-548b-5p, hsa-miR-6131, hsa-miR-6788-5p, hsa-miR-548w, hsa-miR-106a-5p, hsa-miR-920, hsa-miR-3941, hsa-miR-6758-5p, hsa-miR-4657, hsa-miR-329-3p, hsa-miR-3663-5p, hsa-miR-26b-5p, hsa-miR-6850-3p, hsa-miR-550b-3p, hsa-miR-379-3p,
hsa-let-7f-1-3p, hsa-miR-7845-5p, hsa-miR-6743-3p, hsa-miR-4644, hsa-miR-935, hsa-miR-4752, hsa-miR-23c, hsa-miR-4777-5p, hsa-let-7d-5p, hsa-miR-4739, hsa-miR-6778-5p, hsa-miR-410-5p, hsa-miR-3926, hsa-miR-6785-5p, hsa-miR-548ar-5p, hsa-miR-4282, hsa-miR-3915, hsa-miR-6809-3p, hsa-miR-342-3p, hsa-miR-3136-3p, hsa-miR-4263, hsa-miR-769-5p, hsa-miR-152-5p, hsa-miR-627-3p, hsa-miR-4424,
hsa-miR-636, hsa-miR-3125, hsa-miR-595, hsa-miR-6509-5p, hsa-miR-6738-3p, hsa-miR-17-5p, hsa-miR-4797-5p, hsa-miR-548ah-5p, hsa-miR-4271, hsa-miR-6883-5p, hsa-miR-20b-3p, hsa-miR-542-3p, hsa-miR-642a-3p, hsa-miR-3159, hsa-miR-378a-5p, hsa-miR-4793-3p, hsa-miR-4715-3p, hsa-miR-17-3p, hsa-miR-770-5p, hsa-miR-5189-3p, hsa-miR-101-3p, hsa-miR-4690-5p, hsa-miR-7977, hsa-miR-96-3p, hsa-miR-4778-5p,
hsa-miR-4251, hsa-miR-6826-5p, hsa-miR-4443, hsa-miR-1292-3p, hsa-miR-29b-3p, hsa-miR-4772-3p, hsa-miR-4722-3p, hsa-miR-331-5p, hsa-miR-6761-5p, hsa-miR-6888-5p, hsa-miR-942-3p, hsa-miR-103a-2-5p, hsa-miR-3134, hsa-miR-548h-5p, hsa-miR-125a-3p, hsa-miR-4428, hsa-miR-520g-5p, hsa-miR-888-5p, hsa-miR-7107-5p, hsa-miR-3929, hsa-miR-671-5p, hsa-miR-5006-3p, hsa-miR-583, hsa-miR-211-3p, hsa-miR-7159-5p,
hsa-miR-150-5p, hsa-miR-129-1-3p, hsa-miR-518d-5p, hsa-miR-130a-3p, hsa-miR-6500-3p, hsa-miR-4742-5p, hsa-miR-3148, hsa-miR-548aa, hsa-miR-517-5p, hsa-miR-5681b, hsa-miR-1288-3p, hsa-miR-1185-2-3p, hsa-miR-505-5p, hsa-miR-6870-3p, hsa-miR-186-3p, hsa-miR-10a-5p, hsa-miR-890, hsa-miR-5683, hsa-let-7a-5p, hsa-miR-6807-5p, hsa-miR-924, hsa-miR-3157-5p, hsa-miR-3689b-3p, hsa-miR-1343-5p, hsa-miR-4662a-3p,
hsa-miR-106b-5p, hsa-miR-376c-5p, hsa-let-7f-2-3p, hsa-miR-6861-5p, hsa-miR-6864-3p, hsa-miR-3120-3p, hsa-miR-4789-5p, hsa-miR-4775, hsa-miR-4272, hsa-miR-887-5p, hsa-miR-129-2-3p, hsa-miR-597-3p, hsa-miR-1304-5p, hsa-miR-4684-5p, hsa-miR-3132, hsa-miR-1285-5p, hsa-miR-378c, hsa-miR-1236-5p, hsa-miR-3934-5p, hsa-miR-548az-5p, hsa-miR-6771-3p, hsa-miR-4298, hsa-miR-520d-3p, hsa-miR-4796-3p, hsa-miR-410-3p,
hsa-miR-10b-5p, hsa-miR-6507-3p, hsa-miR-4671-3p, hsa-miR-1179, hsa-miR-4458, hsa-miR-302d-3p, hsa-miR-151b, hsa-miR-4693-3p, hsa-miR-21-5p, hsa-miR-548ae-5p, hsa-miR-562, hsa-miR-3202, hsa-miR-4491, hsa-miR-7151-3p, hsa-miR-3130-3p, hsa-miR-6505-5p, hsa-miR-4722-5p, hsa-miR-1306-5p, hsa-miR-6829-3p, hsa-miR-6869-5p, hsa-miR-520g-3p, hsa-miR-4533, hsa-miR-485-3p, hsa-miR-6878-5p, hsa-miR-3163,
hsa-miR-4745-5p, hsa-miR-3689c, hsa-miR-518e-5p, hsa-miR-520c-5p, hsa-miR-455-3p, hsa-miR-4787-5p, hsa-miR-96-5p, hsa-miR-597-5p, hsa-miR-155-5p, hsa-miR-548f-3p, hsa-miR-940, hsa-miR-2113, hsa-miR-873-5p, hsa-miR-3184-5p, hsa-miR-548l, hsa-miR-4509, hsa-miR-590-3p, hsa-miR-548g-5p, hsa-miR-4687-5p, hsa-miR-4709-5p, hsa-miR-4755-5p, hsa-miR-3665, hsa-miR-491-3p, hsa-miR-6731-5p, hsa-miR-548am-5p,
hsa-miR-6124, hsa-miR-6770-5p, hsa-miR-107, hsa-miR-4782-3p, hsa-miR-6836-3p, hsa-miR-19a-3p, hsa-miR-222-5p, hsa-miR-6511a-5p, hsa-miR-5190, hsa-miR-181d-5p, hsa-miR-1247-3p, hsa-miR-4468, hsa-miR-6736-5p, hsa-miR-3973, hsa-miR-134-3p, hsa-miR-3615, hsa-miR-585-5p, hsa-miR-593-3p, hsa-miR-6870-5p, hsa-miR-6769b-5p, hsa-miR-4254, hsa-miR-450b-3p, hsa-miR-2355-5p, hsa-miR-548az-3p, hsa-miR-650,
hsa-miR-582-5p, hsa-miR-494-5p, hsa-miR-512-3p, hsa-miR-3614-5p, hsa-miR-6823-5p, hsa-miR-577, hsa-miR-519c-5p, hsa-miR-4678, hsa-miR-4763-3p, hsa-miR-4255, hsa-miR-7-5p, hsa-miR-3667-3p, hsa-miR-3622a-5p, hsa-miR-34c-5p, hsa-miR-8080, hsa-miR-6767-3p, hsa-let-7c-3p, hsa-miR-651-3p, hsa-miR-4668-5p, hsa-miR-130b-5p, hsa-miR-138-5p, hsa-miR-193b-3p, hsa-miR-921, hsa-miR-3121-3p, hsa-miR-6833-3p,
hsa-miR-4275, hsa-miR-559, hsa-miR-6778-3p, hsa-miR-411-3p, hsa-miR-548a-3p, hsa-miR-6860, hsa-miR-6801-5p, hsa-miR-4724-5p, hsa-miR-138-2-3p, hsa-miR-5591-5p, hsa-miR-939-3p, hsa-miR-1252-3p, hsa-miR-6817-3p, hsa-miR-1304-3p, hsa-miR-6753-5p, hsa-miR-3144-3p, hsa-miR-4446-5p, hsa-miR-655-5p, hsa-miR-375-3p, hsa-miR-4434, hsa-miR-6831-5p, hsa-miR-6893-5p, hsa-miR-6830-5p, hsa-miR-548ap-3p, hsa-miR-6840-3p,
hsa-miR-520e-3p, hsa-miR-194-3p, hsa-miR-6766-3p, hsa-miR-665, hsa-miR-6873-5p, hsa-miR-6129, hsa-miR-5590-3p, hsa-miR-23a-3p, hsa-miR-7155-3p, hsa-miR-125b-1-3p, hsa-miR-505-3p, hsa-miR-200a-5p, hsa-miR-8060, hsa-miR-4436b-3p, hsa-miR-6801-3p, hsa-miR-494-3p, hsa-miR-6780a-5p, hsa-miR-302a-3p, hsa-miR-222-3p, hsa-miR-4728-3p, hsa-miR-6832-3p, hsa-miR-4649-3p, hsa-miR-548aw, hsa-miR-7114-5p, hsa-miR-302e,
hsa-miR-3612, hsa-miR-1912-3p, hsa-miR-3944-5p, hsa-miR-5011-5p, hsa-miR-527, hsa-miR-3927-3p, hsa-miR-122-3p, hsa-miR-5586-3p, hsa-miR-548t-3p, hsa-let-7c-5p, hsa-miR-4329, hsa-miR-6780b-5p, hsa-miR-422a, hsa-miR-4278, hsa-miR-548i, hsa-miR-378a-3p, hsa-miR-362-3p, hsa-let-7b-5p, hsa-miR-6734-3p, hsa-miR-3162-5p, hsa-miR-6794-5p, hsa-miR-204-5p, hsa-miR-7-1-3p, hsa-miR-6069, hsa-miR-6504-3p,
hsa-miR-8082, hsa-miR-513b-5p, hsa-miR-640, hsa-miR-619-5p, hsa-miR-6881-3p, hsa-miR-4695-3p, hsa-miR-4433b-5p, hsa-miR-219a-5p, hsa-miR-548d-5p, hsa-miR-3914, hsa-miR-6717-5p, hsa-miR-4279, hsa-miR-377-3p, hsa-miR-3611, hsa-miR-378i, hsa-miR-1185-1-3p, hsa-miR-6792-5p, hsa-miR-128-3p, hsa-miR-522-5p, hsa-miR-582-3p, hsa-miR-181a-2-3p, hsa-miR-3143, hsa-miR-523-5p, hsa-miR-548p, hsa-miR-4301,
hsa-miR-4740-3p, hsa-miR-2116-3p, hsa-miR-211-5p, hsa-miR-335-5p, hsa-miR-942-5p, hsa-miR-6130, hsa-miR-5196-5p, hsa-miR-373-5p, hsa-miR-196b-5p, hsa-miR-660-3p, hsa-miR-5002-5p, hsa-miR-4265, hsa-miR-215-5p, hsa-miR-196a-3p, hsa-miR-1827, hsa-miR-219a-2-3p, hsa-miR-130a-5p, hsa-miR-4716-3p, hsa-miR-1910-3p, hsa-miR-875-5p, hsa-miR-4713-3p, hsa-miR-518f-5p, hsa-miR-4481, hsa-miR-654-5p, hsa-miR-548n,
hsa-miR-202-3p, hsa-miR-508-5p, hsa-miR-20b-5p, hsa-miR-339-5p, hsa-miR-3191-5p, hsa-miR-3690, hsa-miR-199a-3p, hsa-miR-651-5p, hsa-miR-664b-3p, hsa-miR-3126-5p, hsa-miR-6861-3p, hsa-miR-92a-2-5p, hsa-miR-548j-5p, hsa-miR-541-3p, hsa-miR-218-5p, hsa-miR-5089-5p, hsa-miR-548x-5p, hsa-let-7e-5p, hsa-miR-92b-3p, hsa-miR-145-3p, hsa-miR-1269b, hsa-miR-98-5p, hsa-miR-148b-3p, hsa-miR-548ab, hsa-miR-20a-5p,
hsa-miR-885-5p, hsa-miR-6849-3p, hsa-miR-5690, hsa-miR-548f-5p, hsa-miR-6892-5p, hsa-miR-4779, hsa-miR-4519, hsa-miR-16-2-3p, hsa-miR-9-5p, hsa-miR-203a-3p, hsa-miR-6794-3p, hsa-miR-4487, hsa-miR-371a-5p, hsa-miR-340-5p, hsa-miR-122-5p, hsa-miR-185-5p, hsa-miR-4728-5p, hsa-miR-596, hsa-miR-1255b-2-3p, hsa-miR-1285-3p, hsa-miR-623, hsa-miR-4652-3p, hsa-miR-495-5p, hsa-miR-4803, hsa-miR-501-3p,
hsa-miR-4478
